# Muscarinic Receptor-Mediated Airway Smooth Muscle Contraction

Organism: Homo sapiens
Source: Enrichr library Elsevier Pathway Collection
Set type: genes taking part in a curated pathway
Resource: http://www.transgene.ru/disease-pathways/

Genes (15):
GNAI1 CHRM3 RHOA CD38 MYL9 ITPR1 TAC1 MYLK RASGRF1 GNAQ CHRM2 RYR3 PPP1R14A ROCK1 CHAT
